Organism: Homo sapiens
Source: miEAA, NPInter mature

microRNAs (5):
hsa-miR-138-2-3p, hsa-miR-154-3p, hsa-miR-217-5p, hsa-miR-487a-3p, hsa-miR-494-3p

microRNA set: INTS12
